Organism: Homo sapiens
Source: miEAA, miRPathDB GO Biological process mature

microRNAs (1):
- hsa-miR-4799-5p

microRNA set: regulation of vasculogenesis
